# ADP-ribose diphosphatase activity

Organism: Homo sapiens
Source: Gene Ontology annotations
Aspect: molecular function
Evidence codes: EXP inferred from experiment; IBA biological aspect of ancestor; IDA direct assay; IEA electronic annotation

Catalysis of the reaction: ADP-ribose + H2O = AMP + D-ribose 5-phosphate.

Genes annotated directly (5):
- ADPRM (ADP-ribose/CDP-alcohol diphosphatase, manganese dependent): enables, IDA PMID:25692488; IBA; IEA
- NUDT14 (nudix hydrolase 14): enables, IDA PMID:12429023; IDA PMID:38635563; IEA
- NUDT5 (nudix hydrolase 5): enables, EXP PMID:17052728; EXP PMID:18462755; IDA PMID:21389046; IDA PMID:38635563; 2 more
- NUDT6 (nudix hydrolase 6): enables, IBA
- NUDT9 (nudix hydrolase 9): enables, EXP PMID:11385575; EXP PMID:12948489; IDA PMID:37343711; IEA; 1 more

Shown not to apply (1):
- TRPM2 (transient receptor potential cation channel subfamily M member 2): enables, IDA PMID:30467180

Identifier: GO:0047631
Synonyms: adenosine diphosphoribose pyrophosphatase activity; ADPR-PPase activity
Parent terms: is a pyrophosphatase activity
